GO term: phosphatidylinositol 3-kinase binding
Species: Caenorhabditis elegans
Database: Gene Ontology annotations
Description: Binding to a phosphatidylinositol 3-kinase, any enzyme that catalyzes the addition of a phosphate group to an inositol lipid at the 3' position of the inositol ring.
Identifier: GO:0043548
Synonyms: phosphoinositide 3-kinase binding; PI3K binding
Parent terms: is a protein binding
Aspect: molecular function
Evidence codes: IBA biological aspect of ancestor

Genes annotated directly (1):
- bec-1 (Beclin homolog): enables, IBA
